Gene list: unsaturated fatty acid metabolic process (GO:0033559)
Species: Caenorhabditis elegans
Database: WormEnrichr library GO Biological Process AutoRIF Predicted zscore
Set type: genes predicted for the term from their co-expression with genes already linked to it

Genes (200):
aagr-1, aagr-2, aakg-4, ace-2, acl-12, acl-7, acs-17, acy-4, adah-1, ads-1, alh-8, ampd-1, asm-2, asp-5, asp-6, azin-1, B0303.11, bar-1, brp-1, C05C12.4, C05D2.8, C08F11.13, C18E9.9, C26D10.6, C27H5.2,
C32F10.4, C44H9.5, C49A9.6, C54D10.3, cah-3, camt-1, catp-7, ccg-1, ceh-18, cest-25, cest-26, clec-1, clec-65, clh-1, cpna-1, cpz-2, crim-1, ctl-2, cyp-33C7, cyp-34A9, D2030.2, dct-6, del-6, dhs-2, dlk-1,
drh-2, egl-44, egl-8, F07H5.5, F21A3.11, F21D12.3, F25E5.8, F26A3.4, F28C1.3, F32B5.6, F35C8.5, F37C4.5, F40A3.1, F40F8.5, F41C3.2, F42G2.2, F45D3.4, F46G10.2, F46H5.7, F54D5.3, F55H12.3, fard-1, fat-2, fat-4, fat-6,
fbxl-1, fshr-1, fut-1, gcp-2.1, gcy-28, ges-1, glc-1, glt-1, gob-1, gpd-3, gtl-1, hacd-1, hif-1, hir-1, hlh-11, hmit-1.3, hpo-15, ifb-2, ipla-7, itr-1, itx-1, ivns-1, K02D10.1, K03A11.5, K07E3.4,
K11D9.3, kcc-2, klf-1, klp-4, kola-2, kola-5, lec-5, lfe-2, lgmn-1, lim-9, lys-8, M28.10, math-26, math-3, mfsc-1, mgl-2, mop-25.1, mrp-1, msi-1, ncr-1, ncs-2, nhr-110, nhr-126, nhr-130, nhr-14,
nhr-27, nhr-5, nhx-4, nkb-3, nlp-40, npr-28, nrfl-1, oaz-1, pbo-4, pcp-1, pes-7, pgp-11, pgp-3, pho-4, plc-2, pmt-1, ppm-2, pqm-1, prk-1, ptr-13, ptr-24, ptr-8, R07E3.1, R11F4.1, ras-2,
rege-1, rskn-2, saeg-1, scav-1, sma-10, sma-4, smp-2, spig-11, spp-14, srdh-1, srlf-32, str-176, sulp-2, sulp-7, swt-1, T01E8.1, T02C5.1, T10B5.7, T12A7.2, T19D12.2, T19D12.6, T21C9.6, T28F3.8, tax-6, tps-1,
tps-2, trak-1, tre-3, tre-4, ttm-2, ttr-24, ttr-25, ttr-44, ttr-46, unk-1, vha-6, vhp-1, Y15E3A.4, Y32F6A.4, Y43C5A.2, Y47G6A.5, Y49E10.16, Y51A2D.13, Y70G10A.3, Y73B6BL.31, zipt-2.1, ZK1290.13, ZK1320.3, ZK470.2, zmp-4
